microRNA set: response to type III interferon (GO:0034342)
Species: Mus musculus
Database: miEAA, GO Annotations indirect mature

microRNAs (4):
mmu-miR-3473c, mmu-miR-343, mmu-miR-760-5p, mmu-miR-1894-5p
